GO term: proteoglycan sulfotransferase activity
Species: Macaca mulatta
Database: Gene Ontology annotations
Description: Catalysis of the reaction: 3'-phosphoadenosine 5'-phosphosulfate + proteoglycan = adenosine 3',5'-bisphosphate + proteoglycan sulfate. A proteoglycan is a glycoprotein whose carbohydrate units are glycosaminoglycans.
Identifier: GO:0050698
Synonyms: proteoglycan sulphotransferase activity
Parent terms: is a sulfotransferase activity
Child terms with annotated genes: chondroitin sulfotransferase activity (6); heparan sulfate sulfotransferase activity (15); keratan sulfotransferase activity (3); dermatan sulfotransferase activity (6)
Aspect: molecular function
Evidence codes: IEA electronic annotation

Genes annotated directly (1):
- CHST3 (carbohydrate sulfotransferase 3): enables, IEA

Further genes annotated to more specific terms (25):
HS3ST6, HS3ST1, NDST2, HS6ST3, HS3ST3A1, HS3ST5, NDST1, CHST7, CHST13, HS6ST1, CHST8, CHST9, UST, CHST6, CHST11, NDST3, CHST14, HS3ST4, CHST1, HS2ST1, CHST12, HS6ST2, NDST4, HS3ST2, LOC114673061
